Organism: Homo sapiens
Source: Probes & Drugs

Targets (4):
- ALDH1A1 (aldehyde dehydrogenase 1 family member A1): biochemical pActivity 4.7
- AMPC: biochemical pActivity 4.35
- GAA (alpha glucosidase): biochemical pActivity 4.3
- LMNA (lamin A/C): biochemical pActivity 4.85

Compound: PD230512
